GO term: deoxyribonucleoside monophosphate biosynthetic process
Species: Rattus norvegicus
Database: Gene Ontology annotations
Description: The chemical reactions and pathways resulting in the formation of a deoxyribonucleoside monophosphate, a compound consisting of a nucleobase linked to a deoxyribose sugar esterified with phosphate on the sugar.
Identifier: GO:0009157
Synonyms: deoxyribonucleoside monophosphate anabolism; deoxyribonucleoside monophosphate biosynthesis; deoxyribonucleoside monophosphate formation; deoxyribonucleoside monophosphate synthesis
Parent terms: is a nucleoside monophosphate biosynthetic process
Child terms with annotated genes: purine deoxyribonucleoside monophosphate biosynthetic process (4); pyrimidine deoxyribonucleoside monophosphate biosynthetic process (6)
Aspect: biological process
Evidence codes: IEA electronic annotation

Genes annotated directly (3):
- Dck (deoxycytidine kinase): involved in, IEA
- Tk1 (thymidine kinase 1): involved in, IEA
- Tk2 (thymidine kinase 2): involved in, IEA

Further genes annotated to more specific terms (8):
Shmt1, Adk, Rrm1, Rrm2, Tyms, Dctd, Dguok, Dut
